Organism: Escherichia coli K-12
Source: Gene Ontology annotations
Aspect: molecular function
Evidence codes: IDA direct assay

Genes annotated directly (1):
- maeB (malate dehydrogenase (oxaloacetate-decarboxylating) (NADP(+))): enables, IDA PMID:33824210

GO term: malolactic enzyme activity
Catalysis of the reaction: (S)-malate + H+ = (S)-lactate + CO2.
Identifier: GO:0043883
Parent terms: is a carboxy-lyase activity
